# M14.55 Gene transcription

Organism: Homo sapiens
Source: BloodGen3 blood transcription modules
Method: co-expression across 16 blood transcriptome conditions

Genes (17):
EDF1, INSIG1, TMEM175, CALML4, HPS6, UBA7, MGME1, MTIF3, MCRS1, TMEM205, CBX6, MED22, SIN3A, TRIR, DNAJB11, DEF6, NDUFB7

Module aggregate: A6
